Disease: kidney angiomyolipoma
Species: Saccharomyces cerevisiae S288C
Database: Alliance of Genome Resources disease annotations
Identifier: DOID:8411
Synonyms: angiomyolipoma of kidney; renal angiomyolipoma
Parent terms: is a kidney benign neoplasm; is a angiomyolipoma
Evidence codes: IEA electronic annotation

Associated genes (2):
- TOR1 (phosphatidylinositol kinase-related protein kinase TOR1): implicated via orthology, IEA based on MTOR (Hsa)
- TOR2 (phosphatidylinositol kinase-related protein kinase TOR2): implicated via orthology, IEA based on MTOR (Hsa)
